PRADC1 (Homo sapiens): relations recorded in curated interaction databases

PRADC1 interacts with A2M (IntAct/BioGRID) [PMID 28514442, 33961781]; CMTM2 (BioGRID) [PMID 33961781]; DBH (HPRD) [PMID 15498570]; DCAF15 (BioGRID) [PMID 31452512]; DEFA1 (IntAct/BioGRID) [PMID 28514442, 33961781]; DEFA1B (IntAct/BioGRID) [PMID 28514442, 33961781]; DEFA5 (IntAct/BioGRID) [PMID 28514442]; NTAQ1 (IntAct/BioGRID) [PMID 28514442, 33961781]; VAC14 (IntAct/BioGRID) [PMID 25416956]; VRK2 (BioGRID) [PMID 33961781]; XRN1 (BioGRID) [PMID 15231747].